# macroautophagy

Organism: Dictyostelium discoideum
Source: Gene Ontology annotations
Aspect: biological process
Evidence codes: IBA biological aspect of ancestor; IEA electronic annotation; IMP mutant phenotype; ISS sequence or structural similarity

The autophagic process that proceeds via the formation of an autophagosome.

Genes annotated directly (12):
- atg1 (ULK family protein kinase): acts upstream of or within, IMP PMID:14736886 | involved in, IMP PMID:17031001
- atg5 (autophagy protein 5): involved in, IMP PMID:12626495
- atg6A (autophagy protein 6): acts upstream of or within, IMP PMID:14736886
- atg7 (E1-like enzyme family protein): acts upstream of or within, IMP PMID:12626495
- atg8 (autophagy protein 8): acts upstream of or within, IMP PMID:14736886
- DDB_G0275861 (hypothetical protein): acts upstream of or within, IMP PMID:36598819
- tipC (hypothetical protein): acts upstream of or within, IMP PMID:25996471 | involved in, IBA
- tipD (autophagy protein 16): involved in, IMP PMID:25996471; ISS
- trappc3 (trafficking protein particle complex subunit 3): involved in, IEA
- vps15 (VPS15 family protein kinase): involved in, IEA
- vps25 (vacuolar protein sorting 25): involved in, IEA
- wdr45l (WD repeat domain phosphoinositide-interacting protein 3): involved in, IMP PMID:34328055

Genes annotated directly: involved in, IBA (12):
- DDB_G0284253 (hypothetical protein)
- DDB_G0284133 (hypothetical protein)
- vps13B (hypothetical protein)
- vps13A (vacuolar protein sorting-associated protein 13 family protein)
- vps13D (vacuolar protein sorting-associated protein 13 family protein)
- DDB_G0283825 (hypothetical protein)
- vps41 (7-fold repeat in clathrin and VPS proteins repeat-containing protein)
- DDB_G0291003 (hypothetical protein)
- vps13F (vacuolar protein sorting-associated protein 13 family protein)
- DDB_G0288175 (hypothetical protein)
- vps13E (vacuolar protein sorting-associated protein 13 family protein)
- DDB_G0281043 (hypothetical protein)

Further genes annotated to more specific terms (40):
- atg10 (autophagy protein 10)
- atg12 (autophagy protein 12)
- atg17 (autophagy-related protein 17)
- atg18 (WD repeat domain phosphoinositide-interacting family protein)
- atg3 (autophagy protein 3)
- atg4-1 (autophagy protein 4)
- atg4-2 (autophagy protein 4)
- atg6B (autophagy protein Apg6 family protein)
- atg9 (autophagy protein 9)
- DDB_G0269162 (hypothetical protein)
- DDB_G0271538 (LISK family protein kinase)
- DDB_G0271880 (UPF0183 family protein)
- DDB_G0272949 (hypothetical protein)
- DDB_G0275543 (hypothetical protein)
- DDB_G0277419 (hypothetical protein)
- DDB_G0278627 (hypothetical protein)
- DDB_G0280813 (FYVE-type zinc finger-containing protein)
- DDB_G0282057 (hypothetical protein)
- DDB_G0282215 (AAA ATPase domain-containing protein)
- DDB_G0282241 (hypothetical protein)
- DDB_G0283667 (hypothetical protein)
- DDB_G0283753 (hypothetical protein)
- DDB_G0285767 (hypothetical protein)
- DDB_G0288287 (DUF1649 family protein)
- DDB_G0288989 (hypothetical protein)
- DDB_G0290491 (MAP1-LC3 domain-containing protein)
- DDB_G0292076 (hypothetical protein)
- DDB_G0293712 (longin domain-containing protein)
- glcS (glycogen synthase)
- phbB (hypothetical protein)
- pikE (phosphatidylinositol 3-kinase)
- prpf4B (DYRK family protein kinase)
- rab7A (Rab GTPase)
- sir2A (NAD(+)-dependent deacetylase, silent information regulator protein family protein)
- tmem93 (DUF786 family protein)
- ufc1 (ubiquitin-like post-translational modifier)
- ufm1 (ubiquitin-like Ufm1 family protein)
- ugpB (UDP-glucose pyrophosphorylase 2)
- vmp1 (TMEM49 family protein)
- ykt6 (longin domain-containing protein)

Identifier: GO:0016236
Parent terms: is a autophagy
Child terms with annotated genes: mitophagy (17); pexophagy (9); ribophagy (1); aggrephagy (4); nucleophagy (19); reticulophagy (9); glycophagy (7); lipophagy (1); autophagosome-lysosome fusion (3); autophagosome maturation (7); autophagosome organization (36)
